krt19
Homo sapiens, Harmonizome dataset GeneRIF Biological Term Annotations

keratin 19, type I. The protein encoded by this gene is a member of the keratin family. The keratins are intermediate filament proteins responsible for the structural integrity of epithelial cells and are subdivided into cytokeratins and hair keratins. The type I cytokeratins consist of acidic proteins which are arranged in pairs of heterotypic keratin chains. Unlike its related family members, this smallest known acidic cytokeratin is not paired with a basic cytokeratin in epithelial cells. It is specifically expressed in the periderm, the transiently superficial layer that envelopes the developing epidermis. The type I cytokeratins are clustered in a region of chromosome 17q12-q21. [provided by RefSeq, Jul 2008] (NCBI Entrez Gene Database, 3880)

Set type: biological term
Association: gene-biological term associations from literature-supported statements describing functions of genes
Measurement: association by literature curation

Genes (8):
COMP, CXCL9, KRT18, KRT19, KRT8, MIR492, SCGB2A2, TWIST1
